# abnormal perivascular macrophage morphology

Organism: Mus musculus
Source: Mouse Genome Informatics, Mammalian Phenotype annotations of single-gene genotypes

any structural anomaly of macrophages that line the small blood vessels

Genes whose perturbation gives this phenotype (2):
- Arsg (arylsulfatase G): Arsg<tm1Tdi>/Arsg<tm1Tdi> PMID:22689975
- Csf1 (colony stimulating factor 1 (macrophage)): Csf1<op>/Csf1<op> PMID:9729335

Identifier: MP:0008242
Parent terms: is a abnormal blood vessel morphology; is a abnormal macrophage morphology
